12791645-Table2
Homo sapiens, Harmonizome dataset GeneSigDB Published Gene Signatures

Study: PMID:12791645
Link: http://genesigdb.org/genesigdb/signaturedetail.jsp?signatureId=12791645-Table2
Set type: PubMedID
Association: gene-PubMedID associations by PubMedID of publication reporting gene signature
Measurement: association by data aggregation

Genes (44):
- NFKBIA (NFKB inhibitor alpha)
- TMSB4X (thymosin beta 4 X-linked)
- RGS2 (regulator of G protein signaling 2)
- LAMA4 (laminin subunit alpha 4)
- IGFBP3 (insulin like growth factor binding protein 3)
- COL1A2 (collagen type I alpha 2 chain)
- VCAN (versican)
- NOTCH3 (notch receptor 3)
- LOX (lysyl oxidase)
- DUSP1 (dual specificity phosphatase 1)
- TGFBI (transforming growth factor beta induced)
- COL6A1 (collagen type VI alpha 1 chain)
- GATM (glycine amidinotransferase)
- NNMT (nicotinamide N-methyltransferase)
- FOSB (FosB proto-oncogene, AP-1 transcription factor subunit)
- TPM2 (tropomyosin 2)
- TGM2 (transglutaminase 2)
- ANKRD17 (ankyrin repeat domain 17)
- RGS1 (regulator of G protein signaling 1)
- CCL4 (C-C motif chemokine ligand 4)
- CCN2 (cellular communication network factor 2)
- FSCN1 (fascin actin-bundling protein 1)
- IER3 (immediate early response 3)
- CCL3 (C-C motif chemokine ligand 3)
- SERPINE1 (serpin family E member 1)
- COL6A3 (collagen type VI alpha 3 chain)
- RPS4Y1 (ribosomal protein S4 Y-linked 1)
- THBS2 (thrombospondin 2)
- NCF1 (neutrophil cytosolic factor 1)
- LOXL1 (lysyl oxidase like 1)
- MYOF (myoferlin)
- SPTBN1 (spectrin beta, non-erythrocytic 1)
- CDC6 (cell division cycle 6)
- SPARC (secreted protein acidic and cysteine rich)
- NR4A2 (nuclear receptor subfamily 4 group A member 2)
- ACTA2 (actin alpha 2, smooth muscle)
- IL6 (interleukin 6)
- FOS (Fos proto-oncogene, AP-1 transcription factor subunit)
- TPM1 (tropomyosin 1)
- IGFBP7 (insulin like growth factor binding protein 7)
- CXCL2 (C-X-C motif chemokine ligand 2)
- SULF1 (sulfatase 1)
- MICAL2 (microtubule associated monooxygenase, calponin and LIM domain containing 2)
- GABBR2 (gamma-aminobutyric acid type B receptor subunit 2)
